MCM5
Saccharomyces cerevisiae, YeastEnrichr library PPI Hubs BioGRID 2018

Set type: interaction partners of the named gene

Genes (78):
ACT1, CAP1, CAP2, CDC19, CDC45, CDC6, CDC7, CMD1, CMK1, CRN1, CSM1, CSM3, CTF4, DBF4, DEF1, DHH1, DIA2, DPB11, DPB2, DPB3, DPB4, ENO2, GPM1, GYL1, HHF1,
HSP60, HTA2, IME2, ISW1, MCM10, MCM2, MCM3, MCM4, MCM5, MCM6, MCM7, MLC1, MMS22, MRC1, MYO1, MYO2, MYO4, MYO5, NOC3, ORC1, ORC2, ORC5, PDC1, PDR5, PHO85,
PMP1, POL1, POL2, PSF1, PSF2, PSF3, RAD53, RFA1, RPC82, RPS0B, SAP185, SHE2, SHE3, SIR2, SLD2, SLD3, SLD5, SPT10, SPT16, SSA2, SSB1, SSB2, TAH11, TOF1, TOP2,
VTS1, YEF3, YTA7
